# spondyloepiphyseal dysplasia, sensorineural hearing loss, intellectual developmental disorder, and Leber congenital amaurosis

Organism: Mus musculus
Source: Alliance of Genome Resources disease annotations
Evidence codes: IEA electronic annotation

A syndrome characterized by early-onset retinal degeneration, sensorineural hearing loss, short stature, vertebral anomalies, epiphyseal dysplasia, and motor and intellectual delay that has material basis in homozygous or compound heterozygous mutation in NMNAT1 on chromosome 1p36.22.

Associated genes (1):
- Nmnat1 (nicotinamide nucleotide adenylyltransferase 1): implicated via orthology, IEA based on NMNAT1 (Hsa)

Identifier: DOID:0112290
Synonyms: SHILCA; SHILCA Syndrome; SPONDYLOEPIPHYSEAL DYSPLASIA, SENSORINEURAL HEARING LOSS, IMPAIRED INTELLECTUAL DEVELOPMENT, AND LEBER CONGENITAL AMAUROSIS
Parent terms: is a autosomal recessive disease; is a spondyloepiphyseal dysplasia; is a sensorineural hearing loss; is a intellectual disability; is a Leber congenital amaurosis; is a syndrome
